Callorhinchus milii: curated Gene Ontology annotations
Source: UniProt-GOA
Evidence codes: IDA direct assay; ISS sequence or structural similarity

adenylate cyclase-activating G protein-coupled receptor signaling pathway (biological process, GO:0007189)
- gpr4 (G protein-coupled receptor 4): involved in, IDA PMID:39753131

cellular response to acidic pH (biological process, GO:0071468)
- gpr4: involved in, IDA PMID:39753131

mRNA stabilization (biological process, GO:0048255)
- V9LD71 (Glucagon / GIP / secretin / VIP family domain-containing protein): involved in, ISS

mesenchyme migration (biological process, GO:0090131)
- K4G587 (Actin, alpha 2, smooth muscle, aorta): involved in, ISS
- K4G326 (Actin, alpha cardiac muscle 1 proprotein): involved in, ISS
- K4FSJ2 (Actin alpha cardiac muscle 1 proprotein): involved in, ISS
- K4GDF4 (Actin, alpha 2): involved in, ISS
- K4GEN0 (Actin, alpha 2): involved in, ISS

positive regulation of gene expression (biological process, GO:0010628)
- K4G587: involved in, ISS (has input UniProtKB:E1C3A6)
- K4G326: involved in, ISS (has input UniProtKB:E1C3A6)
- K4FSJ2: involved in, ISS (has input UniProtKB:E1C3A6)
- K4GDF4: involved in, ISS (has input UniProtKB:E1C3A6)
- K4GEN0: involved in, ISS (has input UniProtKB:E1C3A6)

prolactin secretion (biological process, GO:0070459)
- V9LD71: involved in, ISS

protein dephosphorylation (biological process, GO:0006470)
- dusp29 (Dual specificity phosphatase 29): involved in, ISS

relaxation of muscle (biological process, GO:0090075)
- V9LFM0 (Parvalbumin alpha): involved in, ISS

skeletal muscle satellite cell migration (biological process, GO:1902766)
- K4GEV1 (RhoA-like protein): involved in, ISS
- V9KTV5 (Protein phosphatase 1J): involved in, ISS
- K4G0N9 (RhoA): involved in, ISS

wound healing, spreading of cells (biological process, GO:0044319)
- K4GEV1: involved in, ISS
- V9KTV5: involved in, ISS
- K4G0N9: involved in, ISS

brush border (cellular component, GO:0005903)
- V9K798 (Vinculin): located in, ISS

cell body (cellular component, GO:0044297)
- K4G587: located in, ISS (part of mesenchymal stem cell)
- K4G326: located in, ISS (part of mesenchymal stem cell)
- K4FSJ2: located in, ISS (part of mesenchymal stem cell)
- K4GDF4: located in, ISS (part of mesenchymal stem cell)
- K4GEN0: located in, ISS (part of mesenchymal stem cell)

cytoplasm (cellular component, GO:0005737)
- K4G587: located in, ISS (part of mesenchymal stem cell)
- K4G326: located in, ISS (part of mesenchymal stem cell)
- K4FST6 (Eukaryotic translation initiation factor 2 subunit 1): located in, ISS
- K4FSJ2: located in, ISS (part of mesenchymal stem cell)
- K4GDF4: located in, ISS (part of mesenchymal stem cell)
- K4G835 (Eukaryotic translation initiation factor 2 subunit 1): located in, ISS
- K4GEN0: located in, ISS (part of mesenchymal stem cell)
- dusp29: located in, ISS

cytoskeleton (cellular component, GO:0005856)
- K4FTZ1 (Actin, cytoplasmic 1): located in, ISS

dense body (cellular component, GO:0097433)
- K4FTZ1: located in, ISS

filopodium (cellular component, GO:0030175)
- K4G587: located in, ISS (part of mesenchymal stem cell)
- K4G326: located in, ISS (part of mesenchymal stem cell)
- K4FSJ2: located in, ISS (part of mesenchymal stem cell)
- K4GDF4: located in, ISS (part of mesenchymal stem cell)
- K4GEN0: located in, ISS (part of mesenchymal stem cell)

focal adhesion (cellular component, GO:0005925)
- K4FTZ1: located in, ISS

inner dense plaque of desmosome (cellular component, GO:0090637)
- V9K798: located in, ISS

lamellipodium (cellular component, GO:0030027)
- K4G587: located in, ISS (part of mesenchymal stem cell)
- K4G326: located in, ISS (part of mesenchymal stem cell)
- K4FSJ2: located in, ISS (part of mesenchymal stem cell)
- K4GDF4: located in, ISS (part of mesenchymal stem cell)
- K4GEN0: located in, ISS (part of mesenchymal stem cell)

membrane (cellular component, GO:0016020)
- V9K9S6 (Guanine nucleotide-binding protein subunit alpha): located in, ISS (part of retina; part of pineal body)

nucleus (cellular component, GO:0005634)
- dusp29: located in, ISS

outer dense plaque of desmosome (cellular component, GO:0090636)
- V9K798: located in, ISS

photoreceptor outer segment (cellular component, GO:0001750)
- V9K9S6: located in, ISS (part of retina)

plasma membrane (cellular component, GO:0005886)
- K4FTZ1: located in, ISS
- V9K798: located in, ISS
- gpr4: located in, ISS
- K4G324 (Actin, cytoplasmic 1): located in, ISS

terminal web (cellular component, GO:1990357)
- V9K798: located in, ISS

zonula adherens (cellular component, GO:0005915)
- V9K798: located in, ISS

G protein-coupled receptor activity (molecular function, GO:0004930)
- gpr4: enables, IDA (part of adenylate cyclase-activating G protein-coupled receptor signaling pathway; part of cellular response to acidic pH) PMID:39753131

calcium ion binding (molecular function, GO:0005509)
- V9LEB2 (Troponin C, slow skeletal and cardiac muscles): enables, ISS
- V9LFM0: enables, ISS

protein serine/threonine phosphatase activity (molecular function, GO:0004722)
- dusp29: enables, ISS

protein tyrosine phosphatase activity (molecular function, GO:0004725)
- dusp29: enables, ISS

protein tyrosine/serine/threonine phosphatase activity (molecular function, GO:0008138)
- dusp29: enables, ISS

transcription corepressor activity (molecular function, GO:0003714)
- V9KJV5 (Histone deacetylase): enables, ISS
